# muscle attachment site

Organism: Drosophila melanogaster
Source: Alliance of Genome Resources curated wild-type expression

Any endocuticular specialization (FBbt:00100290) that attached to some somatic muscle (FBbt:00058111).

Genes expressed here (53):
- alien (alien): (embryonic stage 16, immunohistochemistry) PMID:17306790
- apolpp (apolipophorin): (embryonic stage 14, immunohistochemistry) PMID:8702812
- betaTub56D (beta-Tubulin at 56D): (embryonic stage 17, in situ reporter) PMID:8408299; (embryonic stage 16, in situ reporter) PMID:8408299; 2 more
- by (blistery): (embryonic stage 17, RNA in situ) PMID:15030759; (embryonic stage 16, in situ reporter) PMID:15030759; 2 more
- CAP (CAP): (third instar larval stage, immunohistochemistry) PMID:23293294; (embryonic stage 16, immunohistochemistry) PMID:23293294; 2 more
- Ced-12 (Ced-12): (embryonic stage 17, immunohistochemistry) PMID:24046451; (embryonic stage 17(iii), immunohistochemistry) PMID:24046451; 10 more
- Dg (Dystroglycan): (embryonic stage 17, immunohistochemistry) PMID:18820475
- dock (dreadlocks): (embryonic stage 14, immunohistochemistry) PMID:22992459
- Dys (Dystrophin): (embryonic stage, RNA in situ) PMID:15161095
- Egfr (Epidermal growth factor receptor): (embryonic stage 13, immunohistochemistry) PMID:2226203
- Fak (Focal adhesion kinase): (embryonic stage 16, immunohistochemistry) PMID:10506176; (embryonic stage 16, RNA in situ) PMID:10506176
- frac (faulty attraction): (embryonic stage 17, immunohistochemistry) PMID:21471368
- GEFmeso (Guanine nucleotide exchange factor in mesoderm): (embryonic stage 16, RNA in situ) PMID:16581976
- hbs (hibris): (embryonic stage 14, RNA in situ) PMID:11684662; (embryonic stage 14, immunohistochemistry) PMID:11684662
- how (held out wings): (pupal stage, RNA in situ) PMID:9118803; (embryonic stage 15, northern) PMID:9169854; 17 more
- if (inflated): (embryonic stage, immunohistochemistry) PMID:2961459; (embryonic stage 16, immunohistochemistry) PMID:11784030
- Ilk (Integrin linked kinase): (embryonic stage 17, in situ reporter) PMID:18327251; (adult stage, in situ reporter) PMID:22147953; 1 more
- kay (kayak): (embryonic stage 15, northern) PMID:2116361
- LanB1 (LanB1): (embryonic stage 16, immunohistochemistry) PMID:19906841
- Lrt (Leucine-rich tendon-specific protein): (embryonic stage 16, immunohistochemistry) PMID:19793885
- mas (masquerade): (embryonic stage 16, immunohistochemistry) PMID:7851790
- mbc (myoblast city): (early third instar larval stage, immunohistochemistry) PMID:24046451; (embryonic stage 17(iv), immunohistochemistry) PMID:24046451; 10 more
- Mlp84B (Muscle LIM protein at 84B): (embryonic stage 16, immunohistochemistry) PMID:10397768; (embryonic stage, protein expression) PMID:8794860
- msk (moleskin): (embryonic stage 16, immunohistochemistry) PMID:24046451; (late embryonic stage, immunohistochemistry) PMID:24046451; 10 more
- Msp300 (Muscle-specific protein 300 kDa): (embryonic stage, protein expression) PMID:1289062
- mys (myospheroid): (embryonic stage 15, immunohistochemistry) PMID:11950944; (embryonic stage, protein expression) PMID:1427041; 2 more
- Pak (p21-activated kinase): (embryonic stage 16, northern) PMID:8628256; (embryonic stage 17, northern) PMID:8628256; 2 more
- parvin (parvin): (embryonic stage 14, immunohistochemistry) PMID:22454516; (embryonic stage 16, immunohistochemistry) PMID:22454516; 1 more
- Pax (Paxillin): (third instar larval stage, immunohistochemistry) PMID:12842007
- prc (pericardin): (embryonic stage 15, immunohistochemistry) PMID:12070098; (embryonic stage 14, immunohistochemistry) PMID:12070098
- rhea (rhea): (embryonic stage 16, immunohistochemistry) PMID:12408808; (embryonic stage 16, RNA in situ) PMID:12408808
- RhoGEF3 (Rho guanine nucleotide exchange factor 3): (embryonic stage 16, RNA in situ) PMID:11455443
- rl (rolled): (embryonic stage 15, immunohistochemistry) PMID:9342046; (embryonic stage 15, immunohistochemistry) PMID:20154139
- robo1 (roundabout 1): (embryonic stage 12, immunohistochemistry) PMID:9458045; (embryonic stage 14, immunohistochemistry) PMID:9458045; 7 more
- rols (rolling pebbles): (embryonic stage 15, RNA in situ) PMID:11709190; (embryonic stage 15, immunohistochemistry) PMID:11709190
- Sema5c (Semaphorin 5c): (embryonic stage 15, RNA in situ) PMID:10704872; (embryonic stage 14, RNA in situ) PMID:10704872; 3 more
- shot (short stop): (embryonic stage 16, immunohistochemistry) PMID:9832555; (embryonic stage 16, immunohistochemistry) PMID:9832554; 5 more
- sls (sallimus): (embryonic stage, immunohistochemistry) PMID:10629221; (embryonic stage 16, RNA in situ) PMID:10629221
- sns (sticks and stones): (embryonic stage 17, RNA in situ) PMID:10859168
- sr (stripe): (embryonic stage 17, RNA in situ) PMID:7479781; (embryonic stage, RNA in situ) PMID:8612588; 5 more
- stck (steamer duck): (embryonic stage 16, transcript expression) PMID:9885243
- Swip-1 (Swiprosin-1): (embryonic stage 14, immunohistochemistry) PMID:21896648; (embryonic stage 15, immunohistochemistry) PMID:21896648; 2 more
- Ten-a (Tenascin accessory): (embryonic stage 14, immunohistochemistry) PMID:12175511
- Ten-m (Tenascin major): (embryonic stage 16, immunohistochemistry) PMID:8070401
- ths (thisbe): (embryonic stage 16, RNA in situ) PMID:15075295; (embryonic stage 17, RNA in situ) PMID:15075295; 1 more
- Tig (Tiggrin): (larval stage, immunohistochemistry) PMID:7924982; (embryonic stage, immunohistochemistry) PMID:7924982
- trio (trio): (embryonic stage, immunohistochemistry) PMID:10798397; (embryonic stage 13, RNA in situ) PMID:10798396
- Vrp1 (Verprolin 1): (embryonic stage, immunohistochemistry) PMID:20701765
- WASp (WASp): (embryonic stage 16, immunohistochemistry) PMID:17306790
- wb (wing blister): (embryonic stage 14, northern) PMID:10189378; (embryonic stage 13, northern) PMID:10189378; 4 more
- wech (wech): (embryonic stage 16, immunohistochemistry) PMID:18327251; (embryonic stage 16, immunohistochemistry); 1 more
- Wnt5 (Wnt oncogene analog 5): (embryonic stage 16, immunohistochemistry) PMID:22403643; (embryonic stage 16, RNA in situ) PMID:22403643
- zip (zipper): (embryonic stage 16, immunohistochemistry) PMID:11784030

Identifier: FBbt:00005089
Parent terms: is a endocuticular specialization; part of muscle system
Child terms with annotated genes: apophysis (1)
